Organism: Homo sapiens
Source: Harmonizome dataset TISSUES Text-mining Tissue Protein Expression Evidence Scores
Set type: tissue
Association: protein-tissue associations from automated text-mining of biomedical literature
Measurement: association by text-mining

Genes (1769):
MMP1, INS, LEP, COL1A2, COL7A1, FN1, TGFB1, CD68, CD4, CD34, IVL, FBN1, PPARG, COL1A1, FLG, TNF, LIPE, LPL, DDC, FGF2, DCN, IL1A, MMP2, TIMP1, ELN,
IL6, ICAM1, MMP3, CD207, IL1B, FGF7, KRT14, KRT10, HBA1, HBA2, CLEC2A, LMNA, IGF1, COL17A1, CCN2, RETN, SCD, PLIN1, MMP9, CD79A, TNC, FASN, MMP14, FABP4, SREBF1,
MLANA, COL3A1, SMAD3, CD1C, NCAM1, TP53, CRP, CCL2, HAS2, KLF4, RBP4, LORICRIN, HSD11B1, CCL17, ECM1, FTO, PCNA, SERPINE1, JUN, TAC1, PDGFB, VCAN, F8, PNPLA2, KRT16,
S100A9, AATF, ALB, SMAD2, KRT1, CALCA, CMA1, LAMP3, SOX2, CD36, LYZ, GNAS, KRT15, NPS, FOXO4, PPARA, CD44, ENO2, AR, ALPL, NAMPT, ALPG, VCAM1, TYR, ALPP,
KRT20, CRABP2, SPARC, SELE, MC1R, VEGFA, SCARB2, CXCL8, MMP13, TIMP2, AKT1, UCP2, HAS1, TGFB2, FBLN5, COL5A1, CDH1, LOX, THBS2, LYPLAL1, CD163, UCP1, IKBKG, MC5R, KRT17,
SFN, ADIPOR1, KRT5, CXCL10, SCARB1, BGN, ADIPOR2, ACTG1, FGFR2, CD209, FGF1, LAX1, IL4, ACACA, LEPR, HAS3, PEPD, CD5, ADRB3, COL5A2, NGF, BMP2, INSR, CLEC4C, TGFB3,
RDH11, CD1B, VWF, COL6A3, IRS1, ITGAM, PTH, WNT10B, IGFBP3, THY1, PTGS2, COG2, CSF2, NES, CCR7, DOCK6, MSH2, DCK, GLB1, LRIG1, HACL2, TIA1, CXCR3, ITLN1, FBN2,
SMAD7, SOD2, APOB, LYVE1, KRT7, CCR6, TGFBR2, TNXB, TNXA, MPO, NANOG, DDN, RARRES2, POMC, B3GAT1, MITF, SERPINH1, CCL20, CD86, SHBG, CCR5, MFAP2, OSMR, SEBOX, HRAS,
UCP3, GDF6, PIP, HYAL2, NID1, SHH, ACTB, ACAN, FNDC5, CD83, PROX1, NGFR, ABCC6, CDSN, THBS1, EGFR, IL31, PLG, MPZL3, FOXC2, DGAT1, TNFRSF1B, ELOVL3, CCL13, SOX9,
PDLIM1, ITGAE, PLIN2, CD1A, TSPO, NOG, HSD17B1P1, ITGA6, DGAT2, HYAL1, HMOX1, NF1, EOGT, CCL24, CASP3, ANGPTL4, GOT2, TSLP, TTR, TWIST2, MLH1, CCL11, ITGB1, PPARGC1A, IFNA1,
CCL27, CAT, BGLAP, SERPINA12, BSCL2, DNTT, PDPN, CCL21, SIRT1, BMP4, CCR3, MMP12, CDKN2A, ETS1, MAPK8, ESR1, CCL5, AGT, MKI67, KRT9, KRT8, IL1RN, NPY, LPIN1, KLK7,
KITLG, ACLY, PPARD, FOS, CCL22, PPIB, TFAM, PNPLA3, KRTDAP, IL2, PLEC, NOTCH1, HBEGF, RBP2, CCL18, CCL26, FOXP3, SERPING1, ARHGAP31, CD7, EMC8, SPP1, SMAD4, DLK1, SLC27A4,
ITGA5, COL6A2, TLR2, LGALS1, EWSR1, CAV1, DNAJC15, ZCCHC14, MS4A14, SLC22A14, CIDEC, PTPRC, CAMP, ITGAL, LEF1, SOCS3, CXCL1, SPAM1, FGF10, H6PD, ITGA2, MIGA1, IL10, EMD, HOXC13,
FUT4, AGPAT2, LGALS7B, LY75, VCL, PLAU, TGFBR1, MMP8, VDR, GJA1, SLC2A1, CCL3, LAMB2, FADS2, PTHLH, CXCL9, DECR1, G6PD, CAVIN1, THNSL2, CCL7, KNG1, TBX15, NR3C1, PMEL,
TCF7L2, P3H1, TLR4, CLMB, FBLN2, KRT4, AWAT1, LACRT, FAR1, CXCL11, CCND1, SPRR3, CCR2, ELANE, GH1, S100A7, MATN2, IFNA2, CCL8, VIP, FMOD, DR1, CNR1, GAPDH, ESF1,
PAX1, CD40, ANPEP, IGF2, ACP3, MMP7, INSIG2, DEFB4A, AQP3, TGM1, IFNB1, IGFBP5, ZC3H4, SLC27A1, STAT3, TF, ACE, CXCL12, ERV3-1, MAPK3, BMP1, SYP, CRTAP, IRS2, HOXC8,
CALD1, GPR83, COX4I1, CFD, MIB1, CES1, CDH2, GLMN, NEGR1, CWF19L1, MC4R, FGF5, EN1, WNT3A, ADRB2, ATM, KLHL20, GPX4, LUM, AMIGO2, ZNRD2, SEC16B, TMEM18, ITGA4, TLR3,
SKIDA1, MTIF3, SRY, MPIG6B, GPX1, GPX5, CCL19, HSPA4, OAT, SMUG1, SLC44A5, PLOD2, CABCOCO1, FTH1, MX1, DSG3, ALDH18A1, COL2A1, PLIN3, TNFRSF1A, HLA-C, POLG, REPIN1, ZNF423, ASIP,
TSKU, MB, CD80, HSD3B1, GHR, IL23A, ADGRE1, PNLIP, BMS1, IL2RA, EDARADD, SST, ASB10, OSM, FFAR2, PLET1, GORAB, CCN3, EDA, DES, PPAN, CMKLR1, TRIM14, COL6A5, APCS,
TYRP1, EDN1, R3HDM2, ESR2, CRHBP, SRC, LAMA4, IGF1R, FTL, KRT76, MAPK14, S100A6, MTOR, WDTC1, H2AX, PDGFRA, LAMC2, ARHGEF1, MRC1, RAC3, HAVCR1, ITGAX, NRXN3, RAC1, MGP,
RUNX2, ZMPSTE24, MYOD1, LIPI, MFAP5, MDH1, TRPV1, MMP10, WNT5A, CD40LG, TP63, NOS3, DHRS9, NCAPG, TK1, HGF, GZMB, CRABP1, AHSG, GHRL, IL13, ESAM, MET, SRCIN1, ICAM3,
CRH, MUC1, IGFBP1, HSD17B13, MSRB3, HCAR2, PRF1, LTF, FABP3, TH, S100A8, FLT4, MIF, DPP4, KLK12, CCN4, NFKBIA, HSD11B2, ALDH1A3, IDO1, ADRA2A, HSD17B6, PROM1, MALL, GBX1,
APOE, GK, PTGER4, C5AR1, COL6A1, CASP14, PROS1, CYP2R1, IGFBP4, MSH6, HIF1A, HECA, LPP, PRPF39, WNT1, KBTBD2, DNAH8, JAK2, DKK1, PSORS1C1, GOT1, DEFB127, LCN1, TFRC, PAX3,
METRNL, RBM12, FKBP14, DPT, EDA2R, UBE2D3, RNASE3, RASL12, VEGFC, MCAM, APOC3, MME, FLT1, TERT, ABHD5, ADAM22, C3, LAMB3, CEACAM8, NR1H3, PTCH1, CTSK, CHKB, BCL6, TPPP2,
WNT11, CPEB4, MDH2, CTSG, B2M, SPARCL1, CRHR1, FBLL1, TRIM58, TIMP3, CRACR2A, EFEMP2, IL18, GCG, CPXM1, AEBP1, CXCR2, PMM2, TTLL7, TRIM16, MSX1, KLK8, PDE4DIP, HRH1, LSS,
PGR, DEFB107B, HES6, TMA7, HKDC1, ADORA2A, CEBPB, SDC2, SERPINF1, GSR, AQP7, CDKN1A, SUPV3L1, BCHE, FGFR1, PLOD3, ITGB4, FOXO1, TGM4, PLOD1, RXRG, G0S2, PLAT, TFAP2B, CEBPD,
SULT2A1, NGEF, P4HA3, JUNB, MNX1, DHRSX, KLRB1, ATP8B3, CD19, EPGN, KRT13, EDAR, MSX2, PDGFRB, FASLG, STAT1, HLA-B, SPINK6, SRSF1, DSC3, GNPDA2, PGM1, ANXA5, ACHE, GHRH,
ELOVL6, NLRC5, TCHH, GSN, IFRD2, CD33, USF1, RBP1, IGFBP2, MFF, PGF, HMGA2, COL22A1, BSG, ADAM23, SPRR1B, ACP7, CST11, ACSS2, PLA2G1B, COMP, RSPO3, KDR, GSDMA, RABGGTA,
MYOG, LMNB2, ALK, TLR7, UBL7, CCDC3, THRSP, CTSL, CALB2, MBTPS2, CD99, MC2R, GGA2, AZGP1, CD200, KRT18, EMP3, XYLT1, HPSE, NPY4R, COL12A1, HOXA5, TBX1, CD69, GZMH,
ADSL, STAT6, F2, BMP7, TFAP2A, TARS1, ANGPT1, CD70, RPGRIP1L, TCF7, FOXN1, SIRT6, GGT1, SP1, GAP43, PRDM16, SCN10A, TCL1A, RARS1, POC5, CCN1, ZNF444, CCR8, FLT3, MCTP2,
CRHR2, DEFB1, PTGS1, ALDH1A1, SORBS1, IFNG, SLC52A2, APOA1, BAX, LGR6, ZDHHC21, SDC1, DTYMK, CSF2RA, CSN1S1, DSP, MFGE8, CAMK1G, RXRA, AREG, IL5, PHYH, ERBB2, TXLNG, ANXA1,
SERPINB1, GLI2, RPS18P12, FADS1, QPCTL, TRIM37, SLC37A2, SAA1, FBF1, ADCY2, RPS18, SPR, RET, PLCD3, PTGDS, NTF3, PAMR1, HNRNPH3, ALMS1, THBD, RB1, SMC1A, MESP1, MBP, PF4,
GCH1, KCTD1, LTBP2, KMT5A, PLTP, KLRD1, BCAN, ANXA2, ERCC5, OCRL, PDGFA, CYB561, TMPRSS11D, PDIA3, USB1, ALS2CL, PGAM1, LINGO2, CSGALNACT2, CDH11, ANG, GIP, PDXK, ACSBG2, SOD3,
RNASEH2A, MSRA, GIPR, GSTA4, OR2H2, SDC4, MEOX1, MARCHF2, ISLR, TSHR, GNPAT, AOC3, FZD6, FGF21, FSCN3, H3-7, CREB1, EFS, CXCL13, SLC17A5, NRF1, ABCA10, KCTD7, DAPK1, GSE1,
HOXB13, H3-3B, H3-3A, LDLR, EXOSC4, IL20RB, S100A2, KPNA4, NLRP3, HSPG2, SRRM2, VPS13B, MUC6, OIP5, TOP1, TNFRSF8, PTH1R, FSCN1, ODC1, LRP4, CCL1, ADRB1, COL13A1, ZMIZ2, FSCN2,
CHCHD7, APOC1, BBS12, ADAM12, TDP1, SOX10, LCN2, CANX, FRAS1, FGF9, YARS1, CD163L1, HDGF, SPRR2D, PLA2G10, DSG1, PNPLA4, PPIC, CHST11, INSIG1, OGN, DCT, FAAH, AGRP, AMELY,
FGF6, AZU1, MCM7, FAR2, FABP5, AOC2, CTSS, CYP1A1, FNDC1, KNL1, SPG7, SPINK9, DBH, CD59, ALOX5, LGALS12, PLIN5, FOXL1, GLYAT, GATC, HRNR, ALOX15B, MT1A, GJB3, FLVCR2,
SOCS5, FOXL2, ST20, ANXA11, KRT37, GCAT, TANC1, AP1S1, CDCA7, STS, CRPPA, DPP9, CCND2, LINS1, MED13, PDSS1, DPP8, RDH16, CXCR5, CCNF, ELOVL4, TRAK1, ELOVL5, MPG, FA2H,
XPO5, DOCK11, RNF138, KLK1, ZNF224, PCYT1A, AMHR2, BLTP1, SIGLEC10, HAUS3, MIRLET7E, KRT75, HSPA1L, TIGAR, CHMP1A, DDX17, GTF2H4, CST4, DGAT2L6, CA6, TXNL4B, WIPI1, REN, ARHGEF19, GJB4,
BATF, PPARGC1B, PMVK, MPZL2, DCAF7, IBSP, RGS16, HMGA1, CERS4, AXIN2, SCD5, PROM2, SRMS, TNFRSF19, LZTS1, CERS6, RRM2, CHURC1, CHIA, XPA, COASY, ZMYND10, SPRR1A, SLC24A4, MORF4,
PPP1R13L, HERC2, KLHL41, NPY1R, HAUS1, SERPINE2, CYP4A11, PRG4, GATA4, H4C3, H4C2, H4C1, H4C6, H4C5, H4C4, H4C12, H4C11, H4C9, H4C8, H4C15, H4C14, RRP1, H4C13, H4C16, JUND,
SLC25A18, PAK2, ID3, BMP8B, NDUFA9, MED12, ESRRB, ECM2, KRT73, TSPY1, ACAA1, SQLE, TEC, FDX1, DEFB104B, MARCHF4, KLK5, RARG, RAB25, TSEN2, KRT27, KRT2, TNFSF10, HTR2A, SH2B3,
HIC1, SRD5A2, SLAMF1, BMP5, KLK6, FOXP2, YAP1, CYP19A1, SH2B1, PTX3, MEG3, LATS1, ACSM1, PLAA, CPT1A, TSPY3, TSPY10, AKR1C3, PDE3B, PCOLCE, STK33, CTSV, NREP, DEFB104A, SH2D1A,
CDKN2B, TBX18, CYP20A1, NT5C3A, INHA, ZNF652, MCM8, LIPA, CDC42EP3, CD109, MYC, DROSHA, GP5, PMF1, APBB1, MATK, ACADM, SSTR4, CDK18, EYS, MVD, KRT85, GINS2, TFG, SHOX2,
AKIRIN2, USP25, ZNRF3, C1QTNF9, UPK3B, GPC3, MAFB, PPL, NR1H2, PHB2, GRB14, SARS1, MDS2, ADA, TLE4, CRLF1, CLNK, LARGE1, MAT2B, KRT74, DBI, KRT86, FBXO17, A1BG, HSPA1B,
USP9X, HSD17B2, FADS3, HADH, AKR1C2, ACSL1, XYLB, KLF5, LRP10, ST6GALNAC5, IRX6, IHH, NSUN5, OCA2, UBAP1, E2F1, GPSM2, B4GALNT2, BCO2, IMMP2L, MAP3K15, KRT81, PPM1K, HLA-DMA, RDH5,
AIG1, LHX2, ADAMTS9, PDK4, PMP2, PAPOLB, ORM1, ART5, MAML2, KRT35, EPN1, SRD5A1, ADIPOQ, TSSK6, CTNNB1, MIR27B, ELOVL2, IFT88, SMPD3, SYNE3, ACOX1, ATP10A, KRT71, PPP1R3B, SHF,
NEXN, ST6GALNAC3, PLEKHA7, KRT72, KRT32, ARID3B, PTGDR2, ACSS1, USP5, ALLC, NRIP1, NEDD4, PCDH1, FKBP5, LIPC, SLC2A4, FAT3, POR, SKOR1, LTBP3, GRB10, MT2A, MS4A2, PTAFR, PALD1,
MBD1, NAALADL1, VCP, PKNOX2, STX12, PPRC1, SLC30A7, BCAT2, NAGPA, NDUFAB1, MED25, IFI30, LY86, NMT2, MUSTN1, PPP1R14A, WAC, ZBTB46, UQCRC1, APOBEC2, LAMA2, NMRK2, EFNA3, ELOVL1, SFRP1,
ZBTB16, RPL27A, CSNK1A1, CHGB, AKR1C1, ADGRL2, RAI1, AHNAK, FZD3, CBX1, FABP2, PFDN5, ERBIN, HTRA1, NUCB2, SAA2, IL6R, STAB2, SYNJ2BP, CACNB2, YRDC, MIR17, CARTPT, PLAC8, CLEC6A,
DEF6, FANCD2, SMAD1, EGFL6, SLC28A1, GLI1, PLA2G3, RUBCN, HSPA1A, MIRLET7C, KRT83, TEAD2, HP, INMT, FCER2, MSTN, KCTD15, CBX2, JAG2, PTPN1, NR5A1, FPGT, MIR186, SYT12, HPR,
MED10, CLDN11, SUPT5H, PAICS, SYT11, NSDHL, TSNAX, GABPA, TWIST1, MID2, SIM1, PTGR1, PMM1, SFRP2, BMPR1A, DDR2, MGLL, CPT2, PSMD14, HNRNPU, MYCN, CA11, INHBA, CNN2, PRL,
GDF9, DEFB106B, TPSAB1, CDK10, GNAL, TNNT2, SMNDC1, CSH2, NOC2L, BRCA2, GPAT4, METRN, IL24, CD79B, ZNF83, PSMC3IP, MGAT4B, THADA, BRD4, PATE1, CSF2RB, AURKB, RERE, ITGA1, NOP2,
CLEC10A, PIAS1, RPL22, MT1B, NTF4, HLA-DQA2, CKAP4, HLA-DQA1, RPL5, AARS1, COBL, CMPK1, IRF4, FGF18, NUTM1, SVIL, NTRK3, HMGCS1, POSTN, SOX18, AVEN, SLC22A20P, PTBP2, UBE2D2, MOBP,
ITLN2, WNT2B, WRNIP1, FHIT, SPINK5, DDR1, UPF2, TPI1, KERA, MLEC, ID4, NR2F1, PLXNA1, MSRB1, HNF4A, PTER, WNT7A, MGAM, CDA, UBTF, MT4, CER1, TLR9, CYP2B6, MOGAT1,
S100A11, PADI3, ABCB5, SMAD6, BMP6, IL11RA, PHLPP1, GLRX2, SOSTDC1, CHPT1, MYL1, SOAT1, MIR221, TNFRSF10D, OVGP1, BOLL, LDLRAD4, EXOC3, MVK, ADAM17, MEIS2, PTOV1, VKORC1, MSRB2, ANXA6,
SLC30A1, ZCCHC7, NR2C2, EIF2AK1, ADCY10, IRF2, ASPN, CUX2, TSR1, PDZK1IP1, RELB, DEFA1B, RSPO2, SPRY1, FOXC1, KLF7, DVL2, TADA3, CBR3, SLC39A6, PRLR, HCCS, CALY, DEFA1, IL12B,
XYLT2, SLC22A7, KTN1, MTRR, EPC2, MUTYH, XPC, FLNB, NDUFS3, BBS10, ABCC8, REEP5, CTHRC1, MEST, HOXD4, WNT16, CREBBP, ALX4, DBT, EYA2, JAG1, ABCA9, MYSM1, LRP8, HOXB6,
TRIM31, NELFCD, ANKK1, DFFA, ATF2, HEYL, MMP24, SERPINB2, TRIB3, CEPT1, BCO1, DRD1, SPRY4, DEFA3, AVIL, SLC22A6, CENPS, ST3GAL4, KRT6B, CP, CEACAM1, BMAL1, HTN3, UBA52, PARG,
PTGES, GLIPR1, SCAP, PTPN21, BNIP3L, TNFSF4, SUMF2, PSMA7, RPTOR, PGD, RXFP1, CRYAA, AQP6, MIR203A, HJURP, CNR2, CEACAM6, ADAM33, FDPS, HNRNPDL, PLAGL1, ATP5F1B, CASK, PIAS2, IRAK4,
KLK13, FZD5, GP6, FKBP10, FAP, BATF3, LGALS7, MAP4K4, PER3, PRIMA1, SLC24A1, AGL, BCL2, TSPAN8, SLC22A8, ASF1A, ADORA2B, GPR148, ENPP2, NSMCE2, TUBB1, LAMA5, APOL1, ABCA6, LRPAP1,
HMBS, PHF19, HNRNPC, OSTC, MYO1E, NMB, CRIP1, NR2F6, IFNA6, ZFHX3, KLF6, GDF5, TRDN, RPS6KB2, POLB, DCTD, COL14A1, NR2F2, DLL1, PEX19, CDK12, LTA4H, NCAPD3, DLG3, TRIM2,
COL19A1, KRT84, DIRAS3, PLCL1, WAPL, SMURF2, MBTPS1, AKAP5, TLR8, SPTAN1, SSR1, MYO5C, ACOT13, NNT, CCN6, MAP1LC3B, LGALS4, DCD, CDC23, KLK15, PKP2, PTBP1, ZFPM1, SEMA4A, EXT1,
FER, CCR10, ZNF395, RFXANK, RAB3D, KLK14, CCL3L1, CARD17P, HYAL4, NFIB, LMNB1, ETV6, RUNX3, LAT, CST6, MPI, CD1E, MBL2, NOX3, DNMT3L, CSN3, MUC4, NFIA, JMJD1C, GP9,
MED4, PPP4C, ANKRD6, CDH3, SERPINA2, PSMA5, SEC23A, KRT6A, ATIC, ADK, P2RY2, P4HA1, PTS, FYRD1, P4HA2, PPIG, A2M, CLEC7A, NR1I2, KPNA3, CNN3, SIRT7, PSMA3, SLC16A2, IRF8,
IL9R, SEMA6B, GJA5, COL15A1, NAT8, ITGA11, WNT3, UCK1, SRPX2, SMC5, UCKL1, LHX1, NOTCH2NLA, PGLS, SHOX, AMACR, DGUOK, NOTCH2, CCN5, CLDN3, VAMP8, GAS1, CDK11A, TAOK1, ARID3A,
MNT, DPPA4, U2AF1, BCKDHA, FSTL3, AMY2A, HLA-DRB1, ESM1, MMP19, TRPV3, NFIC, IFITM5, NFIX, PRSS3, DYNLL1, RPL10, ALDH1A2, EIF4G2, CD274, BMX, EEF1B2, SKIL, CASP4, CHUK, RASIP1,
SGK3, MIR31, FGFR3, GATA2, PMS2, FDFT1, WDR76, SP6, UCK2, SLC25A19, ID1, XPO1, VEGFD, KRT19, FURIN, TGFBI, MUC5B, NME2, HADHA, CLDN1, CEBPG, HEMGN, LPA, ELK4, TLR1,
NNAT, SPRY2, CLDN7, MIR21, HIRA, IL1R2, VLDLR, ABCG2, BTC, HEY2, EBF1, MAP2K5, ETV3, TECR, RAD51C, DFFB, PDE6C, IL18BP, GLYATL1, PPP1R3A, ALPI, CREB3L2, CENPA, MIR130B, JAM3,
KAT2B, HLA-E, MCM2, DPPA2, RECQL5, GEN1, CYLD, INPP5B, S100A4, OMD, DCPS, NEFM, HHAT, MLYCD, PON2, FCER1G, CHSY3, TNFRSF10A, PER2, GFER, LGR5, ALDH1B1, LAD1, HPGD, MST1,
IDH2, MEIS1, ERVW-1, TLR5, MLX, RELA, HOXB7, SLC29A2, ATF6, SPHK2, GPBAR1, YBX1, NR2E3, CRLF2, PON3, PCDH8, EDNRB, NFE2L3, MYT1L

Set: dermis
The sensitive vascular inner mesodermic layer of the skin. (BRENDA Tissue and Enzyme Source Ontology, BTO_0000294)
